GO term: positive regulation of telomere maintenance via semi-conservative replication
Species: Nakaseomyces glabratus CBS 138
Database: Gene Ontology annotations
Description: Any process that activates or increases the frequency, rate or extent of the semi-conservative replication of telomeric DNA.
Identifier: GO:0032215
Synonyms: up regulation of telomere maintenance via semi-conservative replication; up-regulation of telomere maintenance via semi-conservative replication; upregulation of telomere maintenance via semi-conservative replication
Parent terms: is a positive regulation of telomere maintenance; is a regulation of telomere maintenance via semi-conservative replication; is a positive regulation of cell cycle process
Regulates: positively regulates telomere maintenance via semi-conservative replication
Aspect: biological process
Evidence codes: IEA electronic annotation

Genes annotated directly (1):
- CAGL0K05071g: acts upstream of or within, IEA
